Organism: Gallus gallus
Source: Gene Ontology annotations
Aspect: biological process
Further genes annotated only to more specific terms: 356
Evidence codes: IEA electronic annotation

Genes annotated directly: involved in, IEA (6):
CAD, RRM2B, GARTL, LOC776992, RRM2, UCKL1

GO term: nucleobase-containing small molecule metabolic process
The cellular chemical reactions and pathways involving a nucleobase-containing small molecule: a nucleobase, a nucleoside, or a nucleotide.
Identifier: GO:0055086
Synonyms: nucleobase, nucleoside and nucleotide metabolism
Parent terms: is a nucleobase-containing compound metabolic process; is a small molecule metabolic process
Child terms with annotated genes: nucleoside phosphate metabolic process (337); nucleobase metabolic process (27); nucleoside metabolic process (31); nucleobase-containing small molecule biosynthetic process (10); nucleobase-containing small molecule catabolic process (12)
